Organism: Mus musculus (genes given as human orthologs)
Source: Harmonizome dataset MPO Gene-Phenotype Associations
Set type: phenotype
Association: gene-phenotype associations from phenotyping studies of knockout mice
Measurement: association by various assays depending on phenotype

Genes (101):
- IHH (Indian hedgehog signaling molecule)
- BHLHA9 (basic helix-loop-helix family member a9)
- CHUK (component of inhibitor of nuclear factor kappa B kinase complex)
- CCNF (cyclin F)
- FGFR1 (fibroblast growth factor receptor 1)
- ROR2 (ROR family WNT receptor 2)
- RECK (reversion inducing cysteine rich protein with kazal motifs)
- GAS1 (growth arrest specific 1)
- VCL (vinculin)
- FLVCR1 (FLVCR choline and heme transporter 1)
- TBX3 (T-box transcription factor 3)
- MED31 (mediator complex subunit 31)
- TBXT (T-box transcription factor T)
- ITGB1 (integrin subunit beta 1)
- VEGFA (vascular endothelial growth factor A)
- SFRP2 (secreted frizzled related protein 2)
- FN1 (fibronectin 1)
- BMP7 (bone morphogenetic protein 7)
- SLC39A1 (solute carrier family 39 member 1)
- GPR161 (G protein-coupled receptor 161)
- PITX1 (paired like homeodomain 1)
- TTBK2 (tau tubulin kinase 2)
- TCF7L1 (transcription factor 7 like 1)
- VHL (von Hippel-Lindau tumor suppressor)
- PTK2 (protein tyrosine kinase 2)
- GDF5 (growth differentiation factor 5)
- SOX9 (SRY-box transcription factor 9)
- FGFR2 (fibroblast growth factor receptor 2)
- CHD7 (chromodomain helicase DNA binding protein 7)
- NABP2 (nucleic acid binding protein 2)
- FUZ (fuzzy planar cell polarity protein)
- SALL4 (spalt like transcription factor 4)
- FGF10 (fibroblast growth factor 10)
- PSEN1 (presenilin 1)
- IFT88 (intraflagellar transport 88)
- CSNK2A1 (casein kinase 2 alpha 1)
- SC5D (sterol-C5-desaturase)
- SLC39A2 (solute carrier family 39 member 2)
- TBX15 (T-box transcription factor 15)
- PBX1 (PBX homeobox 1)
- LRP4 (LDL receptor related protein 4)
- DKK1 (dickkopf Wnt signaling pathway inhibitor 1)
- ALX4 (ALX homeobox 4)
- OSR1 (odd-skipped related transcription factor 1)
- SHH (sonic hedgehog signaling molecule)
- TCTN2 (tectonic family member 2)
- HOXA13 (homeobox A13)
- ALDH1A2 (aldehyde dehydrogenase 1 family member A2)
- GREM1 (gremlin 1, DAN family BMP antagonist)
- WNT7A (Wnt family member 7A)
- JAG2 (jagged canonical Notch ligand 2)
- ELP1 (elongator acetyltransferase complex subunit 1)
- BMPR1B (bone morphogenetic protein receptor type 1B)
- TMEM107 (transmembrane protein 107)
- SP8 (Sp8 transcription factor)
- MAP4K4 (mitogen-activated protein kinase kinase kinase kinase 4)
- RDH10 (retinol dehydrogenase 10)
- OFD1 (OFD1 centriole and centriolar satellite protein)
- RPGRIP1L (RPGRIP1 like)
- MYCN (MYCN proto-oncogene, bHLH transcription factor)
- IFT122 (intraflagellar transport 122)
- RAD51D (RAD51 paralog D)
- LRP6 (LDL receptor related protein 6)
- SMOC1 (SPARC related modular calcium binding 1)
- P4HA1 (prolyl 4-hydroxylase subunit alpha 1)
- MECOM (MDS1 and EVI1 complex locus)
- POR (cytochrome p450 oxidoreductase)
- TP63 (tumor protein p63)
- HAND1 (heart and neural crest derivatives expressed 1)
- STIP1 (stress induced phosphoprotein 1)
- EN1 (engrailed homeobox 1)
- RSPO2 (R-spondin 2)
- HUS1 (HUS1 checkpoint clamp component)
- KIF3A (kinesin family member 3A)
- PAX9 (paired box 9)
- HOXD13 (homeobox D13)
- RAB23 (RAB23, member RAS oncogene family)
- MEGF8 (multiple EGF like domains 8)
- SFN (stratifin)
- MDGA2 (MAM domain containing glycosylphosphatidylinositol anchor 2)
- NOG (noggin)
- RUNX2 (RUNX family transcription factor 2)
- TBX4 (T-box transcription factor 4)
- GLI3 (GLI family zinc finger 3)
- DACT1 (dishevelled binding antagonist of beta catenin 1)
- IRF6 (interferon regulatory factor 6)
- WNT3A (Wnt family member 3A)
- HAND2 (heart and neural crest derivatives expressed 2)
- KIF7 (kinesin family member 7)
- SMO (smoothened, frizzled class receptor)
- TDG (thymine DNA glycosylase)
- KIFAP3 (kinesin associated protein 3)
- MBD4 (methyl-CpG binding domain 4, DNA glycosylase)
- LMX1B (LIM homeobox transcription factor 1 beta)
- WDR19 (WD repeat domain 19)
- CYP26A1 (cytochrome P450 family 26 subfamily A member 1)
- INTU (inturned planar cell polarity protein)
- ACAN (aggrecan)
- FBN2 (fibrillin 2)
- SIRT1 (sirtuin 1)
- B9D2 (B9 domain containing 2)

Set: abnormal limb development
anomaly in the formation of the limbs (Mammalian Phenotype Ontology, MP_0006279)
Link: http://www.informatics.jax.org/searches/Phat.cgi?id=MP:0006279
